Organism: Homo sapiens
Source: Harmonizome dataset TISSUES Text-mining Tissue Protein Expression Evidence Scores
Set type: tissue
Association: protein-tissue associations from automated text-mining of biomedical literature
Measurement: association by text-mining

Genes (30):
IGLL5, ANTXR2, FOS, BLOC1S6, LMX1A, CSPG5, LMX1B, MVP, FAT1, GRIN2A, ATXN3, CHAT, SLC17A5, GRIA4, BCS1L, GAD2, HRH1, PVALB, NTF4, CBL, GRM1, MME, ACHE, GRIA1, GRIN2B,
NTF3, CALCA, TH, DBH, TAC1

Set: superior vestibular nucleus
The one of the four vestibular nuclei on each side of the medulla oblongata that is situated dorsal to the lateral vestibular nucleus at the junction of the floor and lateral wall of the fourth ventricle and that sends ascending fibers to the oculomotor and trochlear nuclei in the cerebrum on the same side of the brain. (BRENDA Tissue and Enzyme Source Ontology, BTO_0004372)
